Organism: Mus musculus
Source: Enrichr library MGI Mammalian Phenotype Level 4 2024
Set type: genes associated with a phenotype
Resource: http://www.informatics.jax.org/

Genes (87):
- Smarcd3 (SWI/SNF related BAF chromatin remodeling complex subunit D3)
- Rit1 (Ras-like without CAAX 1)
- Ccbe1 (collagen and calcium binding EGF domains 1)
- Sgo1 (shugoshin 1)
- Suclg2 (succinate-Coenzyme A ligase, GDP-forming, beta subunit)
- Vps36 (vacuolar protein sorting 36)
- Kmt2a (lysine (K)-specific methyltransferase 2A)
- Oca2 (oculocutaneous albinism II)
- Abcb7 (ATP-binding cassette, sub-family B member 7)
- Gas5 (growth arrest specific 5)
- Wdr59 (WD repeat domain 59)
- Tyr (tyrosinase)
- Cdh1 (cadherin 1)
- Shc1 (src homology 2 domain-containing transforming protein C1)
- Lrp6 (low density lipoprotein receptor-related protein 6)
- Gars1 (glycyl-tRNA synthetase 1)
- Senp1 (SUMO1/sentrin specific peptidase 1)
- Mgrn1 (mahogunin, ring finger 1)
- Ly6e (lymphocyte antigen 6 family member E)
- Bmpr1a (bone morphogenetic protein receptor, type 1A)
- Cox7c (cytochrome c oxidase subunit 7C)
- Bmp5 (bone morphogenetic protein 5)
- T (brachyury, T-box transcription factor T)
- Raf1 (Raf1 proto-oncogene, serine/threonine kinase)
- Shmt2 (serine hydroxymethyltransferase 2 (mitochondrial))
- Axin1 (axin 1)
- Gli3 (GLI-Kruppel family member GLI3)
- Isyna1 (myo-inositol 1-phosphate synthase A1)
- Pfdn5 (prefoldin 5)
- Cars2 (cysteinyl-tRNA synthetase 2, mitochondrial)
- Aff3 (AF4/FMR2 family, member 3)
- Nsdhl (NAD(P) dependent steroid dehydrogenase-like)
- Tsix (X (inactive)-specific transcript, opposite strand)
- Ndufs6 (NADH:ubiquinone oxidoreductase core subunit S6)
- Jarid2 (jumonji and AT-rich interaction domain containing 2)
- Kdm8 (lysine (K)-specific demethylase 8)
- Patz1 (POZ (BTB) and AT hook containing zinc finger 1)
- Vps26c (VPS26 endosomal protein sorting factor C)
- Wt1 (WT1 transcription factor)
- Specc1l (sperm antigen with calponin homology and coiled-coil domains 1-like)
- Mrps18c (mitochondrial ribosomal protein S18C)
- Gnas (GNAS complex locus)
- a (nonagouti)
- Gpi1 (glucose-6-phosphate isomerase 1)
- Celsr1 (cadherin, EGF LAG seven-pass G-type receptor 1)
- Utp20 (UTP20 small subunit processome component)
- Phgdh (3-phosphoglycerate dehydrogenase)
- Socs3 (suppressor of cytokine signaling 3)
- Amt (aminomethyltransferase)
- Rxra (retinoid X receptor alpha)
- Slc25a11 (solute carrier family 25 (mitochondrial carrier oxoglutarate carrier), member 11)
- Vegfc (vascular endothelial growth factor C)
- Porcn (porcupine O-acyltransferase)
- Plod2 (procollagen lysine, 2-oxoglutarate 5-dioxygenase 2)
- Zmym2 (zinc finger, MYM-type 2)
- Ttc7b (tetratricopeptide repeat domain 7B)
- Pparg (peroxisome proliferator activated receptor gamma)
- Slk (STE20-like kinase)
- Sucla2 (succinate-Coenzyme A ligase, ADP-forming, beta subunit)
- Fgf8 (fibroblast growth factor 8)
- Atp7a (ATPase, copper transporting, alpha polypeptide)
- Copb2 (COPI coat complex subunit beta 2)
- Plagl1 (pleiomorphic adenoma gene-like 1)
- Rab40c (Rab40C, member RAS oncogene family)
- Erbb2 (erb-b2 receptor tyrosine kinase 2)
- Gata3 (GATA binding protein 3)
- Fgf4 (fibroblast growth factor 4)
- Pitx2 (paired-like homeodomain transcription factor 2)
- Kit (Kit proto-oncogene receptor tyrosine kinase)
- Sub1 (SUB1 homolog, transcriptional regulator)
- Ppard (peroxisome proliferator activator receptor delta)
- Crebbp (CREB binding protein)
- Nudcd2 (NudC domain containing 2)
- Atg16l1 (autophagy related 16 like 1)
- Pdgfra (platelet derived growth factor receptor, alpha polypeptide)
- Lbr (lamin B receptor)
- Blm (Bloom syndrome, RecQ like helicase)
- Gfi1b (growth factor independent 1B)
- Cyb5r1 (cytochrome b5 reductase 1)
- Ptch1 (patched 1)
- Ambra1 (autophagy/beclin 1 regulator 1)
- Tfeb (transcription factor EB)
- Gcm1 (glial cells missing homolog 1)
- Pabpn1 (poly(A) binding protein, nuclear 1)
- Mef2c (myocyte enhancer factor 2C)
- Plpp3 (phospholipid phosphatase 3)
- Lmo2 (LIM domain only 2)

Gene list: Prenatal Lethality MP:0002080
